Organism: Mus musculus
Source: miEAA, GO Annotations indirect mature

microRNAs (1):
- mmu-miR-590-3p

microRNA set: tyrosine catabolic process (GO:0006572)
